Organism: Xenopus laevis
Source: Gene Ontology annotations
Aspect: cellular component
Evidence codes: IDA direct assay; IEA electronic annotation; ISS sequence or structural similarity

Genes annotated directly (17):
- dnaaf4.L: located in, IDA PMID:30561330; IEA
- dnai4.S: located in, IDA PMID:33263282; IEA
- ruvbl2.L (RuvB like AAA ATPase 2 L homeolog): located in, IDA PMID:30561330; IDA PMID:33263282; IEA
- dnaaf8.L: located in, IDA PMID:33263282; IEA
- hsp90ab1.S (heat shock protein 90kDa alpha family class B member 1 S homeolog): located in, IDA PMID:30561330; IDA PMID:33263282; IEA
- dnali1.S: located in, IDA PMID:33263282; IEA
- wdr18.L (WD repeat domain 18 L homeolog): located in, IDA PMID:33263282; IEA
- nme9.L (NME/NM23 family member 9 L homeolog): located in, IDA PMID:33263282; IEA
- dnaaf10.L: located in, ISS; IEA
- dnaaf5.L: located in, IDA PMID:30561330; IDA PMID:33263282; IEA
- dnai2.S: located in, IDA PMID:30561330; IDA PMID:33263282; IEA
- stip1.L (stress induced phosphoprotein 1 L homeolog): located in, IDA PMID:33263282; IEA
- dnaaf11.L: located in, IDA PMID:30561330; IDA PMID:33263282; IEA
- dnaaf2.L: located in, IDA PMID:30561330; IDA PMID:33263282; IEA
- zmynd10.L (zinc finger MYND-type containing 10 L homeolog): located in, IDA PMID:30561330; IDA PMID:33263282; IEA
- dnaaf3.L: located in, IDA PMID:30561330; IEA
- ruvbl1.S (RuvB like AAA ATPase 1 S homeolog): located in, IDA PMID:30561330; IEA

Genes annotated directly: located in, IEA (4):
stip1.S, wdr18.S, ruvbl2.S, ruvbl1.L

GO term: dynein axonemal particle
An aggregation of axonemal dyneins, their specific assembly factors, and broadly-acting chaperones that is located in the cytoplasm.
Identifier: GO:0120293
Parent terms: is a intracellular membraneless organelle; part of cytoplasm
